# GO0006702 androgen biosynthetic process

Organism: Homo sapiens
Source: miEAA, miRWalk GO mature

microRNAs (19):
- hsa-miR-100-5p
- hsa-miR-10a-5p
- hsa-miR-124-3p
- hsa-miR-125b-5p
- hsa-miR-181a-5p
- hsa-miR-185-5p
- hsa-miR-192-5p
- hsa-miR-205-5p
- hsa-miR-215-5p
- hsa-miR-223-3p
- hsa-miR-26b-5p
- hsa-miR-29c-3p
- hsa-miR-30c-5p
- hsa-miR-324-5p
- hsa-miR-335-5p
- hsa-miR-615-3p
- hsa-miR-877-3p
- hsa-miR-92a-3p
- hsa-miR-96-5p
